# oligodendrocyte development

Organism: Homo sapiens
Source: Gene Ontology annotations
Aspect: biological process
Evidence codes: IEA electronic annotation; IMP mutant phenotype; ISS sequence or structural similarity

The process aimed at the progression of an oligodendrocyte over time, from initial commitment of the cell to a specific fate, to the fully functional differentiated cell. An oligodendrocyte is a type of glial cell involved in myelinating the axons in the central nervous system.

Genes annotated directly (10):
- EIF2B1 (eukaryotic translation initiation factor 2B subunit alpha): involved in, IMP PMID:15217090
- EIF2B2 (eukaryotic translation initiation factor 2B subunit beta): involved in, IMP PMID:15217090
- EIF2B3 (eukaryotic translation initiation factor 2B subunit gamma): involved in, IMP PMID:15217090
- EIF2B4 (eukaryotic translation initiation factor 2B subunit delta): involved in, IMP PMID:15217090
- EIF2B5 (eukaryotic translation initiation factor 2B subunit epsilon): involved in, IMP PMID:15217090
- HES5 (hes family bHLH transcription factor 5): involved in, ISS
- MYRF (myelin regulatory factor): involved in, ISS
- NSUN5 (NOP2/Sun RNA methyltransferase 5): involved in, ISS
- SOX10 (SRY-box transcription factor 10): involved in, ISS; IEA
- TPPP (tubulin polymerization promoting protein): involved in, ISS; IEA

Genes annotated directly: involved in, IEA (7):
- CD9 (CD9 molecule)
- SOX11 (SRY-box transcription factor 11)
- GSTP1 (glutathione S-transferase pi 1)
- OLIG1 (oligodendrocyte transcription factor 1)
- LYN (LYN proto-oncogene, Src family tyrosine kinase)
- LPAR1 (lysophosphatidic acid receptor 1)
- TGFB1 (transforming growth factor beta 1)

Further genes annotated to more specific terms (16):
CADM4, B4GALT6, TENM4, CLU, GPM6B, MIOS, CNTN1, FA2H, B4GALT5, CNTNAP1, CFH, MIR26A1, MAG, PLP1, ABCA2, PTEN

Identifier: GO:0014003
Synonyms: oligodendrocyte cell development
Parent terms: is a glial cell development; part of oligodendrocyte differentiation
Child terms with annotated genes: central nervous system myelination (19)
